Drugs and their targets in the Therapeutic Target Database (DSigDB)
Organism: Homo sapiens

BMS-561388: inhibitor of CRHR1
CHEMBL44698: inhibitor of CRHR1
195055-03-9: inhibitor of CRHR1
NBI 27914: antagonist of CRHR1, BDKRB1
CRF-R2 antagonists: antagonist of CRHR2; drug s of CRHR2
phosphocholine: inhibitor of CRP
Linifanib: inhibitor of CSF1; drug s of CSF1
Axitinib: multitarget of CSF1, KDR; inhibitor of CSF1, KDR; drug s of CSF1, KDR
CHEMBL251369: inhibitor of CSF1R, CSF3R
CHEMBL218566: inhibitor of CSNK2A1
5,6-Dichloro-1-beta-D-ribofuranosylbenzimidazole: inhibitor of CSNK2A1
CGP-029482: inhibitor of CSNK2A1
CHEMBL553336: inhibitor of CSNK2A1
4,5,6,7-tetrabromobenzimidazole: inhibitor of CSNK2A1
emodin: inhibitor of CSNK2A1
1009820-21-6: drug s of CSNK2A1
AdoC(Dpr)2AlaArg6: inhibitor of CSNK2A1, PRKAR1A, PRKAR2B
acivicin: inhibitor of CTPS1
DON (pharmaceutical): inhibitor of CTPS1
Carbodine: inhibitor of CTPS1
Cyclopentenylcytosine: inhibitor of CTPS1
2-Mercaptopyridine: inhibitor of CTSB
CHEMBL207016: inhibitor of CTSB
2-AMINOETHANIMIDIC ACID: inhibitor of CTSB
3-AMINO-4-OXYBENZYL-2-BUTANONE: inhibitor of CTSB
DIPHENYLACETIC ACID: inhibitor of CTSB
2-amino-3-(3-methylphenyl)propanoic acid: inhibitor of CTSB
CHEMBL590497: inhibitor of CTSB, CTSL
CHEMBL1272311: inhibitor of CTSB, CTSL
Calpain Inhibitor III: inhibitor of CTSB, CTSL
CHEMBL402465: inhibitor of CTSB, CTSL
CHEMBL379542: inhibitor of CTSC
CHEMBL34894: inhibitor of CTSD
CHEMBL231522: inhibitor of CTSD
4-(2-Aminoethyl)morpholine: inhibitor of CTSD
1H-Benzimidazole-2-carboxylic acid: inhibitor of CTSD
S-Methylcysteine: inhibitor of CTSD, MGMT
AC1NRDMD: inhibitor of CTSF
WRR-112: inhibitor of CTSF
WRR-99: inhibitor of CTSF
